Organism: Homo sapiens
Source: TransmiR v3, ChIP-seq

Level 1: binding at a predicted promoter (14):
- hsa-mir-12136
- hsa-mir-3648-2
- hsa-mir-8089
- hsa-mir-548ar
- hsa-mir-6724-3
- hsa-mir-6724-1
- hsa-mir-6131
- hsa-mir-1302-10
- hsa-mir-8078
- hsa-mir-4485
- hsa-mir-10396a
- hsa-mir-4477a
- hsa-mir-3648-1
- hsa-mir-10401

Level 2: binding at a promoter supported by high-throughput data (2):
- hsa-mir-4461
- hsa-mir-6859-3

Transcription factor: CDT1 (chromatin licensing and DNA replication factor 1)
